Organism: Homo sapiens
Source: Harmonizome dataset DisGeNET Gene-Disease Associations
Set type: disease
Association: gene-disease associations curated from genetic association studies
Measurement: genetic association by data aggregation from genome-wide association and other genetic association studies

Genes (492):
NSD2, MTOR, ZNF432, VDR, MMP14, TXN, APOBEC3A, UBE2C, LRRC37A2, IGF1R, C1QBP, SNAI1, HEY2, CYP17A1, CUL5, CDH5, TP53BP2, HADHB, EIF6, TCL1B, AKT2, MDM4, TANK, WNT10B, CCNE1,
REPS2, BCL2A1, GPX1, SLC39A6, CTNNB1, ZEB1, ARHGDIA, CYP19A1, DDIT3, TFPI2, FGF10, COTL1, KLHDC10, TFAP2A, TMEM25, KRT8, NQO2, TNF, COL7A1, CDH2, THBS1, NDRG1, BAP1, GPX4, GRB7,
VIM, HAPLN4, RNF182, VEGFB, IL24, ENO1, HRAS, LOXL2, MFGE8, THEMIS2, LEP, H2BC4, AURKA, MRPS23, VEGFC, MEIS1, RAD51C, FOXM1, FABP7, BMP2, RNF115, ATP7B, TRERF1, SETBP1, FKBPL,
EEF1B2, IBSP, ADAM10, BAG1, TAFA4, PDE2A, NOS3, ESR2, BCHE, RB1, RCCD1, CYP3A4, CFL1, BRCA1, KDR, MED12, XRCC3, RGS2, ALDOA, NOTCH4, PPP1R12B, AGR2, ERBB2, FOXQ1, COMT,
SFRP2, ARTN, CASP7, BMP4, APC2, LLGL1, MKI67, SFRP1, HOXD11, FOXP3, SYNJ2, SNAI2, TP63, NISCH, TP53, LLGL2, CDH1, MDM2, PGR, MT3, H6PD, CAV1, CTU1, RARB, GPI,
GRIK2, DAP3, DSC3, PABPC1, BIRC2, TLE3, SNCG, PAEP, SLC5A5, HES1, FBL, SPATA18, TBX3, SERPINB5, MAP3K1, FLACC1, SFRP5, ICAM5, JAG1, DNMT3A, GDF10, KIT, GUCY1A2, F3, RXRB,
MRPS22, RPS7, TP73, CLIC1, TNIP1, DEPP1, NOTCH1, GJA1, GPER1, EFEMP1, CXCL2, ABCC1, TP53BP1, MRPL9, NOTCH2, PER3, IDO1, FGFR1, BMPR2, ACTA2, ITSN2, HMMR, CDA, NRCAM, SLC2A5,
NECTIN2, PDZK1, RPL23A, CDKN2A, PPM1D, DNMT1, E2F1, PTPRD, RELA, PPARGC1B, TERT, TOX3, KLK10, EVL, CDKN1B, OCLN, NR2F1, MTR, PTGS1, SIM1, ARF1, MIF, UMPS, LDHAL6B, XRCC2,
RBM3, CASP8, CHEK2, RECQL, JAG2, PIM1, CD74, STAT5A, MAL, CYP1B1, ZNF365, MME, DYNC2H1, YBX1, EFNA1, CXCL12, NOTCH3, ETV4, STMN1, CCNH, RAD54L, KCNH1, NDUFS3, AFP, SLC2A1,
ARAF, TFRC, PLEKHD1, CPT1A, ROR1, L3MBTL3, ZC3H11A, ALK, MRPL13, LPAR1, MTHFR, MRPS7, FGFR2, JMJD6, NOS2, ACVR1, CADM1, UBD, SIRT1, LRRC3B, HNRNPR, GNAI2, MST1, BARD1, LAMTOR5,
ADAMTS1, IL10, ACHE, RPS4X, GSTP1, HSP90AA1, FOXA1, CYP2D6, IL1B, CLUL1, ERBB3, CD40, RIBC2, CTU2, TYMS, BAX, MMP2, PRC1, ZNF366, ESRRA, PDGFA, SLC67A1, STXBP4, RMND1, AR,
STARD8, MRPS28, YAP1, WT1, PHGDH, FLT1, GPNMB, FN1, SULT1A1, IL6, ABCB1, MACIR, FASN, SOD2, BCAR3, NQO1, CHEK1, STC2, RB1CC1, TUBB3, ARRDC3, WWOX, EXO1, NUDT2, ABCG2,
MMP9, EZH2, PLA2G4A, AKAP12, DPYD, NCOA1, MMP1, MMP3, ATM, LBX1, SETD2, RPS6KB2, FST, APOBEC3B, NUDT17, KMT2D, TGM2, CMC2, CXCL3, CLDN1, DKK1, GPX2, EDNRB, METTL6, SRC,
CCL20, RPS6, NCOA3, EGF, DES, CXCL9, DLL4, RPL31, BIRC5, MAN2C1, ELK3, DHFR, EP300, KRAS, ADAR, EGFR, NAT2, HIF1A, EPHB4, KLHDC7A, PIN1, FOS, SLC2A10, PDPK1, SHMT1,
GZMB, CYP1A1, UPK1B, UBLCP1, RARA, EIF2S2, TOP2A, FHL2, SLC28A1, HNRNPK, IFNB1, HRG, CSF2, CRHR1, NMBR, RRAD, HMOX1, CCT5, CST6, AHR, CCND1, JUN, NCOA2, VPS39, AREG,
KRT18, RAF1, HIC1, PTEN, TNFSF10, CXCL8, STAT3, BRCA2, CLDN4, IGFBP5, LEPR, GALNT16, EEF2, FGF4, ELP1, SLC10A6, IFNG, FBXW7, ELP3, TRMT11, CNR2, PAK1, HNRNPL, CSF3, NCOR1,
MTDH, MRPL19, DLL1, MYH9, SLCO1B1, ESR1, RSPO3, PTGS2, CSF1, LSP1, NR2F6, IGBP1, NOP9, FTO, BTN3A2, RPLP2, PHB1, HEY1, LDHB, HEYL, H2AX, LRRC37A, CAT, FLNA, B3GNT1,
HHEX, CSF1R, SPP1, H2BC12, ZSWIM5, EPOR, ETS2, IGFBP7, RPS8, ABL1, ATG10, EMSY, BCL2, H1-2, SREBF2, ADAM33, PARP1, HSPA1B, PIK3CA, ZNF404, KRT14, ALKBH8, SLC2A2, IGF1, SLC16A3,
PCDHGB6, ANKRD34A, CENPF, KRT5, DTX3, ANGPTL4, CD109, HP, LEF1, BRIP1, FGD5, LIMD2, EPB41L3, SERPINB2, FGF3, NSUN6, CXCR4, DIO3, HOXB9, RIC8A, PTHLH, SNX32, SYNE1, ZEB2, RALYL,
MED28, HOXB13, MECOM, PALB2, DEK, HPSE, APRT, RAD51B, MAP2K7, AKT1, NFKBIA, NRIP1, LGR6, RAD51, DNMT3B, CYP24A1, NRG1

Gene set: Mammary Neoplasms
Link: https://www.disgenet.org/browser/0/1/0/C1257931
